# Preweaning Lethality, Incomplete Penetrance MP:0011110

Organism: Mus musculus
Source: Enrichr library MGI Mammalian Phenotype Level 4 2024
Set type: genes associated with a phenotype
Resource: http://www.informatics.jax.org/

Genes (910):
Etv6, Nr2c2, Bbox1, Ubr2, Nhlh1, Smarcd2, Por, Smad7, Gpc2, Tnfrsf11b, Wwc2, Ap4e1, Lhx8, Caskin1, Svil, Dync1li1, Nsun2, Oasl2, Epb41, Ccdc134, Stmn2, ZNF266, Scn1a, Cfap69, Prkab2,
Rrm1, Odad4, Cd68, Pomc, Unc13b, Hspb8, Smurf2, Clmp, S100a6, Pawr, Arhgap21, Prmt3, Zscan21, Satb2, Sh3pxd2a, Asap1, P2ry13, Zyg11b, Cnga3, Wnt1, Nono, Traf6, Pdzd8, Agl, Katna1,
Bcl9l, Gapdh, Adad1, Ddah2, Lfng, Ncbp3, M6pr, Zhx3, Map3k1, Isyna1, Wrn, Tcf4, Emb, Otog, Nfkb1, Lrrc10, Ebf1, Loxl2, Kit, Zfp654, Ublcp1, Fbxl20, Scn8a, Rab40c, Satb1,
Cdk4, Gcdh, Drg1, Dazap1, Hsp90aa1, Tomm6, Zmiz1, Atp8b3, Cert1, Kpna7, Otud6b, Lrrc8c, Dhx34, Becn2, Zmynd11, Ptpn14, Alox15, Lrrk1, Eif4a2, Rn7sk, Ret, Zscan10, Fam13b, Fnbp1l, Cntn1,
Slc38a1, Sephs2, Fgf14, Sbno2, Ampd2, Arrdc2, Bmi1, Klhl29, Cyp4v3, Arhgef1, Nexn, Socs1, Lbr, Ppp2r5c, Ino80d, Anapc7, Dnmt3a, Aspa, B3galt2, Dkk4, Trim59, Zfp260, Smdt1, Kat14, Pcdh9,
Nobox, Galnt2, Sema3f, Acsl4, Snx18, Wtip, Dnm2, Nedd4l, Bcl7a, Krtap1-3, Snap91, Rab32, Tnrc6b, Kcnq2, Pptc7, Mapk1, Ctsd, Hipk2, Drgx, Wbp11, Slc25a47, Tmco6, Atp1a3, Cacng2, Eml4,
Chn1, Prepl, Cachd1, Cdk2, Sfmbt1, Frrs1l, Ccnb2, Casc3, Htr4, Smim8, Syt1, Tmtc3, Col11a2, Zfp90, Tubb2b, Fbp2, Spta1, Rassf8, Eea1, Mdk, Pxdn, Iqcb1, Acvr2a, Flrt3, Atf6b,
Higd2a, Angpt2, Agpat1, Aff1, Gys1, Ctdspl2, Fads1, Alx3, Ncoa6, Abca8b, Opa3, Pdzk1, Lrp1b, Kpna2, Kcnj3, Tmcc2, T, Ust, Bicdl1, Vdac1, Sclt1, Bcat2, Ube2o, Hmgn2, Nfat5,
Tusc3, Lmx1a, Ddx39a, Smc6, Armc5, Chkb, Sostdc1, Golga4, Lrrc4b, Rai14, Crygc, Ncoa2, Lrp4, CYP21A1P, Ngfr, Arhgef12, Slc20a2, Hmga1, G3bp1, Hpse2, C16ORF54, Enho, Efemp1, Srsf4, Tat,
Cenpt, Snx27, Actn4, Ptp4a2, Acp6, Prdm15, Cdan1, Mlh1, Xpo4, Creb3, Klhl40, Agps, Septin10, Aak1, Gja1, Ank1, Gpsm2, Kdm2b, Lrrk2, Cyp2u1, Patl1, Ap2a2, Rif1, Gde1, BUB1B-PAK6,
Ncoa3, Ano6, Oser1, Adam23, Pttg1, Dock6, Adamts1, Nsd3, Dsg2, Hnrnpab, Gng13, Brms1, SAA3P, Myb, Rala, Cpa3, Poc5, B4galnt4, Agpat3, Snx19, Edaradd, Krt5, Aldh3b1, Aplnr, Cxcl14,
Tfap4, Ccl22, Npas2, Rsad1, Polrmt, Ltbp3, Nr1d1, Dnai2, Tal2, Thbd, Srgap2, Pgap6, Nme7, Mybphl, Sox18, Sumf1, Klhl9, Gopc, Alpk3, Chd2, Akap9, Dennd2d, Lrat, Fzd3, Otud4,
Chrnb2, Ppargc1a, Syne1, Slc38a2, Polr3gl, Gpx7, Prl3d1, Notum, Fscn1, Atp7a, Fbxw9, Cacna1b, Tardbp, Htra2, Pygm, Zic3, Dcun1d3, Cdkn2aip, Slirp, Ace, Poc1a, Clec1b, Eml1, Tdo2, Pnpla1,
Tle1, Dnajb12, Helz, Dlk1, Adcyap1r1, Slc26a9, Srsf5, Srrm4, Ttc28, Rundc1, Chrnb1, Rfx7, ERVFRD-1, Adcyap1, Cacybp, Gramd1b, Ywhaz, Lemd2, Lpar4, Slc10a4, Ccdc39, Itga8, Gdnf, Atp8b2, Txlna,
Scarb2, Rdx, Gorasp1, Eya1, Arhgap19, Dnajc12, Kcnn2, Dscc1, Thra, Akr7a5, Cap2, Casp8, Hoxb13, Dnaaf1, Lypla1, Zfp580, Oat, Jazf1, Resf1, Pole3, Parp1, Ikbkb, Smpd4, Ifngr1, Zc3h12a,
Slc6a2, Cavin1, Dst, Fbxl16, Golph3, Ikzf2, Slc6a7, Vax1, Evc2, Rnf187, Exosc3, Ptprd, Adcy9, Ophn1, Ptpn18, Aoc1, Apbb2, Rnf5, Wfdc2, Bbs4, Nfil3, Eogt, Jak3, Man2b2, Elavl3,
Ythdf2, Dnah5, Camk2b, Myo1b, Hadhb, Abcb11, Zfp445, Lrp12, Hhex, Ewsr1, Stx11, Bptf, Itih4, Agap1, Ubr5, Htr1b, Ascc1, Egr1, Ppp2cb, Gusb, Nipbl, P2rx5, Erp44, Gngt2, Safb2,
Mapk6, Elf3, Ss18, Sugp1, Fmnl3, Ubxn2a, Rnf10, Rnf38, Rpl29, Ppdpf, Rbm26, Ddx39b, Bach1, Cep104, Fbxl12, Gnptab, Cwc27, Gtpbp2, Spint1, Tnfrsf9, Tshz2, Ivns1abp, Sack1h, Dynlrb2, Ntrk2,
Grin2b, Cep55, Med17, Hsf1, Grem2, Lpp, Gck, Capn15, Rock1, S100a14, Ethe1, Arid4a, Scaper, Jcad, Inpp5a, Cant1, Nectin4, Gpld1, Capza2, Mboat7, Panx3, Thsd7b, Ccnt2, Tbx15, Pdzrn3,
Lcorl, Aimp1, Igf2r, Npr2, Tor1a, Slc4a7, Foxn1, Fbn1, Fmc1, F5, Dnajc16, Camsap3, Slc38a3, Podn, Chd7, Setbp1, Nr1d2, App, Ptp4a3, Slc12a2, Chd1l, Chst5, Fam91a1, Phkg2, Slc2a8,
Fxr2, Lima1, Midn, Zbed4, Chst14, Dll1, TP63, Unk, Twist2, Cnr1, Gna11, Atp2b1, Arhgap31, Otx2, Ffar1, Dbx2, Col1a1, Rbl1, Rhbdl3, Mapkapk5, Cacna2d2, Nhlh2, Zbtb46, Tspan15, Acvr2b,
Ca4, Xylt1, Gnb5, Rasa3, Smarcad1, Ing5, Tbl1xr1, Flrt2, Emc7, Krt19, Eppin, Nudcd2, Hmox1, Fgb, Fbxw8, Emx1, Igf2bp1, Dtnbp1, Ckap4, Ankrd10, Reln, Mthfd2, Rhobtb3, Ncs1, Mcoln3,
Muc5ac, Stox2, Ak7, Fos, Wwtr1, Gabra1, Tmeff2, Clec16a, Sirt1, Tns3, Prkab1, Rbl2, Focad, Tmem184b, Jam3, Baiap2, Adgrb3, Pde1c, Ampd1, Kdm3b, Arhgef18, Lmod1, Stambp, Arl8b, Celf2,
Nanp, Cdc14a, Hivep1, ZNF160, Itpr1, Rora, Ammecr1l, C18ORF32, Slc9a1, Dact2, Riiad1, Laptm4b, Fcer1g, C12ORF57, B2m, Odad1, Ltn1, Fxn, Ube2b, Tchhl1, Kdm5b, Xpot, Dbn1, Nucks1, Lyst,
Cbl, Man1b1, Ubn1, Ldha, Taco1, Smchd1, Kntc1, Tox3, Hmx2, Fkbp5, Gnb3, Vamp3, Sap30, Hr, Ebf2, Tiparp, Itm2c, Zfp689, Snorc, Srsf6, Rhbdf1, Krt2, Sh2d7, Snx22, Lsm1,
Clpp, Arid1b, Ago1, Spart, Padi2, Lrrc49, Smoc1, Best2, Brd3, Ptgs2, Csf3r, Ddr1, Atp5mc2, C2ORF80, Heg1, Erbb3, Pde2a, Fbxo30, Rb1, Pcsk1, Kyat1, Plcb4, Dppa4, Cnot6, Slc12a7,
Rrp8, Zswim6, Papolg, Klf16, Rnf19b, SERPINA1, Strc, Fer, Pgm1, Popdc1, Trim35, Fastkd2, Riok2, Trib2, Robo4, Cdh23, Bicc1, Npc1, Odad3, Prdm14, Tuba1a, Asxl2, Ache, Dpy19l1, Slc17a7,
Trp73, Foxr1, Atg7, Gnao1, Hsd17b4, Napb, Ptp4a1, Tra2a, Scn1b, Capn7, Ttyh1, Pou1f1, Slc7a7, Cpt2, Elovl6, Dcxr, Ptms, Chtf18, Stk38, Marcksl1, Pax7, Hif1an, Nxn, Cttn, Prkg1,
Celsr1, Prkacb, Sbk1, S100a16, Smad6, Pdhb, Unc5c, Ggnbp2, Snai2, Chmp2b, Tgif1, Iqgap3, Dnal4, Tarbp1, Galnt1, Adgra1, Fanci, Mecp2, Drc2, Glg1, Lama4, Specc1l, Vwce, Tprg1, Kalrn,
Tpo, Relb, Nacc1, Klhl21, Pcsk2, Sik1, Myo5a, Arhgef15, Dspp, Cdk17, Borcs8, Tmem65, Aldob, Abi3bp, Kmt5b, Lpgat1, Copb2, Dip2c, Srek1, Cbx5, P4hb, Cdh5, Tmem209, Sort1, Hdgfl2,
Tmco1, C1ORF127, Septin3, Gigyf1, F7, Adnp2, Fkbp4, Jakmip2, Ginm1, Ift80, Jmjd1c, Flna, Poldip3, Exoc6, Robo1, Adcy3, Bcl9, Flnb, Fto, Ptpn6, Pcca, Rrbp1, Gzf1, Crebbp, Degs1,
Vangl2, Sumo1, Prkd3, TMBIM7P, Kcnt1, Hacd3, Lrrfip1, Tmem131l, Kiss1r, Actb, Loricrin, Sult1a1, Trib1, Tbx3, Trp53, Katnal1, Foxb1, Lhx6, Ahnak, Frrs1, Cdon, Slc39a14, Arhgap33, Usf3, Nrg1,
Ccdc92, Maco1, Ctnnb1, Idh1, Barx2, Limch1, Skida1, Ctnnbip1, Usp3, Mtor, Agr2, Poldip2, Ube3b, Clasp1, Bcl7b, Phf20, Nphp3, Xist, Septin5, Fxyd7, Adamts9, Dnajc21, Bscl2, Vangl1, Lman1,
Snd1, Ino80, Cdc34, Ppp6r2, Bbs7, Edar, Tsix, Tubb4b, C20ORF144, Kdelr2, Tph2, Mtmr9, Cacna1a, Lypd6, Dnaaf3, Rbm34, Kdm4b, Tulp4, Lypd3, Actg1, Tmem222, Aprt, Ednrb, Eif4enif1, Micu1,
Dnaja1, Tbck, Arhgap28, F2, Zranb1, Vipr1, Gpr139, Lpin2, Zfp346, Ing2, Atg4b, Dnajc18, Canx, Hace1, Vti1a, Bambi, Zfp687, Mmachc, Arid4b, Tbr1, Dnaaf4, Chpt1, Mgrn1, Aldh7a1, Slc24a4,
Szt2, Phox2b, Pfdn6, Hmgxb3, Usp19, Hltf, Actl6b, Hmmr, Pdpn, Mfsd2a, Cers1, Phkb, Dmd, Uhrf2, Klb, Masp1, Gdpd5, Spef1, Chic2, Cldn12, Ecm1, Anks1, Zfp609, Macir, Mfsd1,
Ubn2, C6ORF136, Rsph9, Akap10, Pdgfc, Raph1, Rnf31, Klf3, Dnajb11, Frem1
